Organism: Candida albicans SC5314
Source: Candida Genome Database phenotype annotations

Genes whose perturbation gives this phenotype (1):
- NIK1 (Nik1p): null, homozygous diploid, classical genetics PMID:11270409

Phenotype: resistance to chemicals: normal (Cilofungin)
Parent terms: is a resistance to chemicals: normal
